# Conversion disorder

Organism: Homo sapiens
Source: Enrichr library Rare Diseases GeneRIF ARCHS4 Predictions
Set type: genes associated with a disease
Resource: https://www.ncbi.nlm.nih.gov/gene/about-generif

Genes (200):
HPR, FMO3, BOK, SLCO1B1, CES1, FGA, HSD17B6, UGT2B4, ACOX2, HGD, AOX1, TMT1A, CFHR3, MBL2, KNG1, GYS2, CYP2C8, MAOB, SLC25A47, ADH1A, SLC38A3, DPYS, INHBC, G6PC1, F7,
GCKR, FMO5, SLC22A7, BHMT2, UGT1A4, PRODH2, RP5-966M1.6, SAA4, C4BPA, ITIH2, RBP5, SERPINC1, RRBP1, SERPINA5, PGLYRP2, MLXIPL, MTND4P20, MAT1A, SLC28A1, SULT2A1, APOA5, MST1, CFHR2, APOC3, TMBIM1,
C4B, ACOT12, AGXT2, ANG, TM4SF5, PCSK6, HRG, ABCG5, BHMT, F11, CYP2C9, FGG, C8B, TSKU, SLC39A14, C6, SDS, TAT, GBP7, F9, HPN, RBP4, CYP3A4, SERPINF2, OAF,
PLGLB2, ENTPD5, AKR1C4, CYP2E1, C8A, PLA2G12B, CYP2D6, ORM1, GLYCTK, C4A, VTN, FTCD, ITIH4, AGT, UGT2B7, RGN, HPX, AADAC, PROS1, A1CF, APOC4-APOC2, SLC10A1, NR1I2, TF, HP,
CYP2A6, HYAL1, CYP4A11, PCK2, F13B, AGXT, HAO1, TDO2, GJB1, SERPIND1, CERS2, ANGPTL3, GLUD1, EPHX1, APOC1, C2, FETUB, ABCG8, C1S, ASGR2, SLC2A2, FGB, APOC2, ASGR1, CFB,
ALDH4A1, SERPINA1, CPB2, ATRN, APOA2, ARG1, ACSM5, ALB, UGT1A3, RP4-608O15.3, APCS, AFM, ABCB4, PIPOX, CYP4A22, CFHR5, HABP2, HNF4A, GLYAT, SHMT1, UGT1A9, ADH4, PAH, CFHR1, ADH6,
SERPINA11, ITIH1, PLG, UGT2B10, ACSM2A, F12, SERPINA4, OTC, SEC16B, BAAT, C3, ORM2, CFI, TMPRSS6, UROC1, SLC22A1, ASL, APOH, PON1, UGT2B15, H6PD, PROC, ITIH3, F5, CYP4F2,
MTARC2, CFH, CYP8B1, FGL1, HGFAC, SERPINA7, EHHADH, AMBP, POR, NAT2, C3P1, HPD, SELENOP, ADI1, ACSM2B, GATM, PC, MASP2, HAO2, CYP2C18, GLYATL1, C5, NR1H4, F2, C9
